GO term: oxidoreductase activity, acting on paired donors, with incorporation or reduction of molecular oxygen, NAD(P)H as one donor, and incorporation of one atom of oxygen
Species: Caenorhabditis elegans
Database: Gene Ontology annotations
Description: Catalysis of an oxidation-reduction (redox) reaction in which hydrogen or electrons are transferred from NADH or NADPH and one other donor, and one atom of oxygen is incorporated into one donor.
Identifier: GO:0016709
Parent terms: is a monooxygenase activity; is a oxidoreductase activity, acting on paired donors, with incorporation or reduction of molecular oxygen
Child terms with annotated genes: N,N-dimethylaniline monooxygenase activity (7); kynurenine 3-monooxygenase activity (2); trimethylamine monooxygenase activity (3); 3-demethoxyubiquinone 3-hydroxylase (NADH) activity (1)
Aspect: molecular function
Evidence codes: IEA electronic annotation

Genes annotated directly (3):
- C01H6.4 (Flavin-containing monooxygenase): enables, IEA
- C46H11.2 (Flavin-containing monooxygenase): enables, IEA
- clk-1 (NADPH-dependent 3-demethoxyubiquinone 3-hydroxylase, mitochondrial): enables, IEA

Further genes annotated to more specific terms (7):
- fmo-4 (Flavin-containing monooxygenase)
- fmo-2 (Flavin-containing monooxygenase)
- fmo-5 (Flavin-containing monooxygenase)
- fmo-3 (Flavin-containing monooxygenase)
- kmo-2 (FAD-binding domain-containing protein)
- kmo-1 (Kynurenine 3-monooxygenase)
- fmo-1 (Flavin-containing monooxygenase)
